# MME

Organism: Homo sapiens
Source: Harmonizome dataset Pathway Commons Protein-Protein Interactions
Set type: interacting protein
Association: protein-protein associations from low-throughput or high-throughput protein-protein interaction data
Measurement: association by data aggregation

membrane metallo-endopeptidase. This gene encodes a common acute lymphocytic leukemia antigen that is an important cell surface marker in the diagnosis of human acute lymphocytic leukemia (ALL). This protein is present on leukemic cells of pre-B phenotype, which represent 85% of cases of ALL. This protein is not restricted to leukemic cells, however, and is found on a variety of normal tissues. It is a glycoprotein that is particularly abundant in kidney, where it is present on the brush border of proximal tubules and on glomerular epithelium. The protein is a neutral endopeptidase that cleaves peptides at the amino side of hydrophobic residues and inactivates several peptide hormones including glucagon, enkephalins, substance P, neurotensin, oxytocin, and bradykinin. This gene, which encodes a 100-kD type II transmembrane glycoprotein, exists in a single copy of greater than 45 kb. The 5' untranslated region of this gene is alternatively spliced, resulting in four separate mRNA transcripts. The coding region is not affected by alternative splicing. [provided by RefSeq, Jul 2008] (NCBI Entrez Gene Database, 4311)

Genes (193):
RPL11, TUBA1A, RBM39, EDN2, HSPB1, NHERF1, MRPS25, UBC, TPM3, EEF1B2, RPS24, CROCC, POTEH, RPS12, ANXA2, DHRS2, RPS13, SRSF11, NUP98, HSPA8, HSP90AA1, RPL7, IRAG1, MCAM, H2BC7,
SLC3A2, CD4, EIF3E, RPS7, ATP5F1A, ZSCAN2, IGSF8, HLA-DRB1, ACTB, DDX3X, ATP5MF, ANXA6, IMPDH2, SACK1F, ARMC10, RPLP0, HSPA4, MYH9, NPM1, GUCD1, CDK5RAP3, ITGB1, CD19, NNT, RAN,
ATP12A, EIF3I, MYL6, RACK1, LMNA, TUBB, TPM4, RPS8, HSPD1, STAG2, CMSS1, FAAH, UTRN, RPL7A, FLOT2, NOLC1, DDX5, TSPAN14, ADAM10, ANXA1, TFRC, GALK1, EIF4A2, POTEI, APBB1,
IRAK2, ARL1, FOLH1, MTDH, FAHD1, VDAC1, RPSA, EDN1, RPS19, GNAI2, GAST, RGPD6, HNRNPH1, MTHFD1, SLX9, PIK3CB, PHB1, CSNK2A1, RPS10, ZMPSTE24, SLC44A1, PIK3R1, EIF3D, ITGA6, HDAC8,
NUCLEOLIN, RPS3A, CPSF6, EIF3K, NPPA, GAPDH, RPS9, CD63, RPS18, RPL18, FAM234A, CLEC4M, FECH, KBTBD3, HLA-A, VIM, EEF1A1, CPNE3, RPL30, YBX1, TUBB8, RAP2B, AGT, MYL12A, EIF3C,
SHC1, NPPC, OPA1, HNRNPA2B1, HSP90AB1, SVIL, IGLL1, ADM, NDRG1, LCK, ENO1, HNRNPA1, SSRP1, SSR4, SDF4, TSPAN9, RPS23, RUVBL2, DNAJB12, NDUFA10, RPS4X, NOP9, RPLP1, PCNA, VDAC2,
UBAC2, RUVBL1, NDUFB4, NUCKS1, HSPA1B, LYN, CHCHD3, ALDH3A2, DAAM1, VIP, XRCC5, KRT10, ADCYAP1, MRPL44, CD81, HNRNPD, LONP1, VDAC3, SMC3, CD9, PDIA5, SAXO6, ADD3, NDUFA9, PDIA6,
CSNK2B, INPP5D, UBB, KPNB1, SMC1A, SEC16A, PTGFRN, LRPPRC, RPL22, LAMTOR1, SLC16A1, FARSB, TMT1A, TNPO1, EIF3B, TM9SF1, EIF3M, H2AC13

Link: http://www.ncbi.nlm.nih.gov/gene/4311
